Organism: Rattus norvegicus
Source: Rat Genome Database disease ontology annotations
Evidence codes: ISO sequence orthology

Genes annotated directly (1):
- Tnc (tenascin C): ISO from OMIM; ISO from ClinVar PMID:25741868

Disease: autosomal dominant nonsyndromic deafness 56
An autosomal dominant nonsyndromic deafness that has material basis in mutation in the TNC gene on chromosome 9q33.
Identifier: DOID:0110581
Synonyms: autosomal dominant deafness 56; AUTOSOMAL DOMINANT NONSYNDROMIC HEARING LOSS 56; DFNA56
Parent terms: is a autosomal dominant nonsyndromic deafness
